Gene set: HP_SPINAL_LIPOMA
Species: Homo sapiens
Database: MSigDB 2026.2.Hs, Human Phenotype Ontology
Description: Spinal lipoma. A lipoma that is localized to the spine. []
Exact source: HP:6000590

Members (6):
- HOXA13 (homeobox A13)
- MNX1 (motor neuron and pancreas homeobox 1)
- RNU5B-1 (RNA, U5B small nuclear 1)
- RPL10 (ribosomal protein L10)
- TRAPPC14 (trafficking protein particle complex subunit 14)
- VANGL1 (VANGL planar cell polarity protein 1)
